Organism: Nakaseomyces glabratus CBS 138
Source: Candida Genome Database phenotype annotations

Genes whose perturbation gives this phenotype (2):
- DCW1 (putative mannan endo-1,6-alpha-mannosidase): null, haploid, classical genetics PMID:38171022
- LAS21 (mannose-ethanolamine phosphotransferase LAS21): null, haploid, classical genetics PMID:38171022

Phenotype: resistance to chemicals: decreased (cyclosporin A)
Parent terms: is a resistance to chemicals: decreased
